Organism: Drosophila melanogaster
Source: FlyBase phenotype annotations (phenotypic class, or the anatomical structure affected)

Genes whose perturbation gives this phenotype (5):
- ap (apterous): ap<rK568> PMID:7924988
- Chi (Chip): Chi<M4> PMID:9843490
- gro (groucho): gro<1> PMID:7588079
- N (Notch): N<55e11> PMID:7918096
- Ser (Serrate): Ser<rev6-1> PMID:8575321

Phenotype: dorsal-ventral compartment boundary of the wing blade
A compartment boundary that divides the wing blade into dorsal and ventral compartments.
Identifier: FBbt:00111531
Synonyms: dorsal-ventral compartment boundary of the wing
Parent terms: is a compartment boundary; part of wing blade
